Organism: Arabidopsis thaliana
Source: Gene Ontology annotations
Aspect: molecular function
Evidence codes: IBA biological aspect of ancestor; IDA direct assay; IEA electronic annotation

Genes annotated directly (1):
- SQD2 (sulfoquinovosyldiacylglycerol 2): enables, IDA PMID:11960029; IBA; IEA

GO term: UDP-sulfoquinovose:DAG sulfoquinovosyltransferase activity
Catalysis of the reaction: UDP-sulfoquinovose + 1,2-diacylglycerol = sulfoquinovosyldiacylglycerol + UDP.
Identifier: GO:0046510
Synonyms: UDP-sulphoquinovose:DAG sulphoquinovosyltransferase activity
Parent terms: is a UDP-glycosyltransferase activity; is a hexosyltransferase activity
